Organism: Homo sapiens
Source: ChEA3 tissue library, osteoblast
Content: genes co-expressed with the factor in samples of this tissue

Co-expressed genes (300):
APC, SGK3, ACADSB, ZNF570, FER, ZNF268, ZNF280D, ZNF844, EFCAB6, KTN1, ZNF28, DENND2C, BNIP2, RABGAP1L, ZNF708, ZNF780A, USF3, BMPR1A, CLN5, PHC3, CYP46A1, UBE2D4, ATRX, ZYG11B, ZNF791,
HOOK3, DDHD1, TAOK1, DMXL1, SLC25A46, VPS13B, LNPEP, STRN3, ZNF252P, ZNF652, HYCC2, PTPN4, QTMAN, KRABD5, OXR1, SHPRH, SLC30A4, ZNF264, TBC1D32, ZNF566, CCDC144BP, ZNF426, ZNF148, STXBP4, ZNF470,
ZNF37A, ELK4, ZFP82, ZNF568, TEX35, DCUN1D1, VCPIP1, ZNF790, EEA1, USP15, SBF2, SNX13, NEK7, SCAI, RAB22A, PPIP5K2, ANKRD12, CYP20A1, MBD5, TRAPPC8, TDRD3, ADGB, CHIC1, RUFY2, USP34,
BAZ2B, LRRC58, RAB21, THUMPD1, ZNF347, ZNF480, ZBTB37, ZNF611, ANKRD26, ALG11, FMO5, WFDC11, NAPG, CACUL1, RAP2A, ARIH1, ZNF638, AGO3, AKAP9, PCGF5, SETD7, PLEKHA3, FRS2, RO60, RBMS3,
INO80D, KLHL7, CCDC83, PIK3C2A, RB1CC1, ARHGAP12, AC013264.1, MED13, ZNF583, ZNF571, FAT1, DENND1B, SETX, CPLANE1, ZNF559, ZNF529, ZFP14, CPN2, HACE1, TMEM106B, USP8, ZNF573, GPLD1, ZNF765, RP11-113D6.10,
SLK, XRN1, MYO9A, GPR83, FCRL5, MLANA, PYGO1, FAM76A, RAB33B, RNF180, ZFP30, TPRXL, ZBTB41, SPPL2A, ZNF471, TMC2, ZSCAN30, BLTP1, KCNIP4, ACAP2, NBPF10, ZNF44, KIAA1143, NFX1, OSBPL8,
LCLAT1, NAA30, RANBP2, GNAQ, TRAPPC3L, RPS4XP5, RAB11FIP2, UBR2, BDP1, ZDHHC15, UBR3, MKLN1, FBXO25, MAN1A2, PPP1R2, CHMP2B, MIB1, SMAD2, SERAC1, MIER1, WDR7, ZNF549, ATMIN, FBXL17, ZNF563,
BTBD9, RP11-749H20.3, SLC35A3, BROX, SPAG9, RP11-646I6.3, ZNF616, NHLRC2, ZNF225, DDR2, DENND4A, CSDE1, PDE12, ARL5A, SRD5A1, PIGB, STX7, TRIM33, CECR7, RP11-484L7.2, CA5B, PHF20L1, LECT2, ABO, ATF2,
LRIG2, B4GALNT2, NOTCH2NLA, DOP1A, AGGF1, PEX13, PDZD8, ANKIB1, TOGARAM1, ALS2, USP9X, ZNF555, TENT2, VPS54, ANKRD20A19P, TEX9, TBCEL, AGO1, UEVLD, FAM151B, POLK, BRAF, ZNF621, SKIC3, ZBP1,
GTF2IP7, ZNF439, CAPS2, ITPRID1, CCDC169, DST, DNAJC13, CAPZA2, MTERF1, RLIM, ITSN2, HIPK3, FAM120C, TWF1, ZNF717, CC2D2B, WDFY3, GOLGB1, ZNF91, GPATCH2, ZFYVE16, CLASP2, DTWD2, PALS2, SLC33A1,
ZNF221, TECRL, VPS41, PCM1, ANGEL2, BRWD1, EVI5, ZNF106, REST, GAN, TRPM7, ANKRD44, SMIM14, BRD10, SLC24A2, ZNF527, SPOPL, PTAR1, RPL7L1P10, ZNF562, KMT2C, ZNF136, SCAF11, HECTD1, ATG2B,
CCSER2, MACROD2, CLLU1, SGPP1, NFATC3, RALGAPA1, PIAS2, TBC1D12, JMY, PHACTR2, IGFL4, RICTOR, GDAP2, PHF3, ARHGEF12, ZNF800, STAM2, ZNF808, PRDM5, DELEC1, ZNF20, TIGD1, KIAA0825, GOLGA4, MAP2K4

Transcription factor: PURA (purine rich element binding protein A)
